Organism: Danio rerio
Source: FishEnrichr library Phenotype GeneRIF Predicted zscore
Set type: genes predicted for the term from their co-expression with genes already linked to it

Genes (73):
dock5 cap1 mfng nr5a2 gpr84 ilk rab1ab mcc zeb2a gfi1b dhrs9 rpl3 apln cebp1 ccn2a tpm3 csrp1a lpp wasb mef2aa ahr2 spns2 anxa4 pitpnaa lmo2
sele p2rx7 grna tal1 slc7a7 cbfb itpr3 meis1b mpx heatr1 rac2 tgfb1b havcr1 npsn krit1 f10 snx5 rap1b furina arl6ip1 dysf blvrb msna vclb aldh8a1
fn1b fhl1b ak2 cebpa jak2a itga2b ifi30a myh11a gata1a fam53b igf1 tspan36 myh9a vegfc prim1 fli1 myb selp macf1a p4ha2 zfpm1 nme2b.1 mmp25b

Gene set: definitive hemopoiesis
